Organism: Homo sapiens
Source: miEAA, miRTarBase mature

microRNAs (9):
hsa-let-7b-5p hsa-miR-137-3p hsa-miR-4659a-5p hsa-miR-4659b-5p hsa-miR-4776-3p hsa-miR-5590-5p hsa-miR-643 hsa-miR-802 hsa-miR-92a-3p

microRNA set: SNRPE
